Disease: bronchitis
Species: Rattus norvegicus
Database: Alliance of Genome Resources disease annotations
Description: A bronchial disease that is an inflammation of the bronchial tubes. It is caused by bacteria and viruses. The disease has symptom cough with mucus, has symptom shortness of breath, has symptom low fever and has symptom chest tightness.
Identifier: DOID:6132
Synonyms: acute bronchitis; Bronchitides; chest cold; chest infection; chronic bronchitis; CI - chest infection
Parent terms: is a bronchial disease; is a Inflammation; is a Respiratory Tract Infections
Child terms with annotated genes: bronchiolitis (59)
Evidence codes: IEA electronic annotation; IEP expression pattern

Associated genes (2):
- Hdac2 (histone deacetylase 2): marker, IEP PMID:22708526
- Cyp1a1 (cytochrome P450, family 1, subfamily a, polypeptide 1): implicated via orthology, IEA based on CYP1A1 (Hsa)

Further genes annotated to more specific terms (59):
- Ace (angiotensin I converting enzyme)
- Adrb2 (adrenoceptor beta 2)
- Ccl11 (C-C motif chemokine ligand 11)
- Ccl17 (C-C motif chemokine ligand 17)
- Ccl2 (C-C motif chemokine ligand 2)
- Ccl22 (C-C motif chemokine ligand 22)
- Ccl5 (C-C motif chemokine ligand 5)
- Ccl7 (C-C motif chemokine ligand 7)
- Cd40 (CD40 molecule)
- Cd86 (CD86 molecule)
- Cdhr3 (cadherin-related family member 3)
- Crp (C-reactive protein)
- Csf2 (colony stimulating factor 2)
- Cxcl10 (C-X-C motif chemokine ligand 10)
- Cxcl11 (C-X-C motif chemokine ligand 11)
- Cxcl9 (C-X-C motif chemokine ligand 9)
- Edn1 (endothelin 1)
- Foxp3 (forkhead box P3)
- Gc (vitamin D binding protein)
- Gzmb (granzyme B)
- Gzmb-ps2 (granzyme B, pseudogene 2)
- Gzmbl3 (Granzyme B-like 3)
- Gzmc (granzyme C)
- Gzmc-ps2 (granzyme C, pseudogene 2)
- Gzmc-ps4 (granzyme C, pseudogene 4)
- Gzmfl1 (Granzyme F like 1)
- Gzmn (granzyme N)
- H2-m10.6l (histocompatibility 2, M region locus 10.6 like)
- Il13 (interleukin 13)
- Il17a (interleukin 17A)
- Il1b (interleukin 1 beta)
- Il1rn (interleukin 1 receptor antagonist)
- Il4 (interleukin 4)
- LOC100361261 (uncharacterized LOC100361261)
- LOC102553861 (granzyme-like protein 1-like)
- Mbl2 (mannose binding lectin 2)
- Mmp9 (matrix metallopeptidase 9)
- Muc1 (mucin 1, cell surface associated)
- Muc5ac (mucin 5AC, oligomeric mucus/gel-forming)
- Muc5b (mucin 5B, oligomeric mucus/gel-forming)
- Nod2 (nucleotide-binding oligomerization domain containing 2)
- Nos2 (nitric oxide synthase 2)
- Nos3 (nitric oxide synthase 3)
- RT1-A1 (RT1 class Ia, locus A1)
- RT1-A2 (RT1 class Ia, locus A2)
- RT1-CE1 (RT1 class I, locus1)
- RT1-CE11 (RT1 class I, locus CE11)
- RT1-CE14 (RT1 class I, locus CE14)
- RT1-CE16 (RT1 class I, locus CE16)
- RT1-CE2 (RT1 class I, locus CE2)
- RT1-M10-ps4 (RT1 class I, locus M10, pseudogene 4)
- RT1-M2 (RT1 class Ib, locus M2)
- RT1-S3 (RT1 class Ib, locus S3)
- Scgb1a1 (secretoglobin family 1A member 1)
- Sftpd (surfactant protein D)
- Tap2 (transporter 2, ATP binding cassette subfamily B member)
- Tlr9 (toll-like receptor 9)
- Tnfrsf1a (TNF receptor superfamily member 1A)
- Tnfrsf1b (TNF receptor superfamily member 1B)
